Organism: Homo sapiens
Source: ChEA3 tissue library, innate immunity
Content: genes co-expressed with the factor in samples of this tissue

Co-expressed genes (300):
NUP160, SLC25A17, RINT1, MTFR2, ILF2, GMNN, TCP1, HSP90AB1, HMMR, HNRNPC, HPDL, DNA2, MAD2L1, BTLA, DNAJA1, GCSHP5, NUP37, CDCA2, CSTF3, PSMD12, UBE2T, C5orf34, RMI1, RAN, ACRV1,
CCT2, LRRIQ4, BORA, CYB5B, DEPDC1, LNP1, PBK, KCNS3, LARP4, DLX2, VIRMA, GINS2, C4orf46, SHCBP1, DHX15, DHFRP1, CENPL, CTD-2116N17.1, TOP1, UBE2C, CH507-236L23.2, CH507-338C24.2, RPL12P10, KIF18A, INTS2,
NPM1, KPNA2, AC005682.6, RP11-599J14.2, RBBP5, VBP1, CDC6, SENP1, SIX4, NFYA, NUDCD1, DTL, SPART, SF3B3, CHAC2, ERH, ORC1, TTC33, CCT4, THAP1, RAD54L, TUFT1, STAG1, HNRNPCP1, UTP20,
CKS2, TRMT10A, PRIM2, TAF1A, PARPBP, NCAPG2, ARL13B, UBE2N, ZNF721, ERLEC1P1, DLGAP5, ACTL6A, KIF2C, CIP2A, KIF14, CCNB1, BNIP3P11, HSPD1, PPIL1, NUP205, IMPG1, PDLIM1, RAD21, AHSA1, DSCC1,
NARS2, ATAD2, ZNF256, AURKA, BRIX1, SLC10A5, GAS2, PUS7, SRSF3, SIGLEC29P, TNFRSF17, C1QBP, TRDC, DCLRE1A, H2AZ1, CFAP20, NOL11, CSE1L, TFB2M, GTSF1, TXNL4B, STIL, NUF2, PRAC2, GINS1,
NPM1P38, SIGLEC28P, KARS1, AURKB, ONECUT2, CTD-2561J22.2, TIMELESS, SUB1, RP11-603J24.9, TRBJ2-3, RP11-423H2.1, CCNT1, BTN1A1, RPS18, ERCC6L, RPSAP61, CAND1, SNRPE, TTK, PSMA2, OIP5, TOP2A, USP1, MCM10, CDC25A,
PCF11, ASPM, EIF4EP2, TARS1, ZNF367, PLK4, SIRT4, TRDJ3, NPM1P22, MCM7, AC016739.2, ZC3H18, CKS1B, MCM4, SRP9P1, CDCA8, SCML2, SART3, GPRC5C, SNRPEP2, DHX9, DDN, INTS13, RUMY4, MIER3,
SKA3, LRRIQ3, PPIAP22, FIRRM, SNX16, STRAP, RPSAP46, FEN1, CCT8, GPN3, MELK, LCT, SKAP1, RRP15, RAD54B, TDG, IFITM5, FCRL4, FANCB, RFC5, TCL1A, SPDL1, HAX1, SPAG5, SEPTIN14P12,
RPS15AP36, PPAT, LMNB1, GART, MNX1, SNRNP40, CCDC68, SRPK1, SNAPC1, RPL12P33, RRN3, COPS4, CUL1, RPS6KB1, KIF11, ZNF627, BAG2, NCAPG, SNX18P7, CDK1, DNAJC19P9, RPSAP52, RPSA2, COQ3, AP1G1,
NUSAP1, CENPN, PHF5A, HAUS6, ANKRD31, NAA15, C12orf75, TCL1B, C21orf91, HSF5, NEK2, BIRC5, AC009120.8, AC005480.1, CEP162, SMC4, SAAL1, RRM1, MNAT1, ZSWIM3, PPIAP11, TRIM75, MRPS31P2, PSPC1, SBNO1,
ASF1A, RPLP0, HEATR1, RP11-325P15.1, METAP2, BUB1, EIF1AXP1, TMED2, PPM1D, RUMY2, RP11-50D9.4, WNT11, UTP4, NUP153, RUMY3, DCAF13, MB, ZCCHC3, BEND3P3, SMU1, WDR75, RRAGC, PTP4A2P1, FNDC7, RP11-179H18.5,
GMPS, YME1L1, PPA1, UAP1, CEP55, LRPPRC, RPS15AP40, RP11-229M1.2, MND1, MIS18A, RPL10AP3, GPBP1, URB2, GEMIN5, SMG8, ZBTB9, MRPL39, OOSP1, TPD52, PCDH19, SLFN13, ZNF322, RAB21, RP1-102E24.1, LEMD3

Transcription factor: ZNF670 (zinc finger protein 670)
